Hashimoto's Thyroiditis Triggers
Homo sapiens, Enrichr library Elsevier Pathway Collection

Set type: genes taking part in a curated pathway
Resource: http://www.transgene.ru/disease-pathways/

Genes (11):
- CAT (catalase)
- CD4 (CD4 molecule)
- ICAM1 (intercellular adhesion molecule 1)
- IFNA1 (interferon alpha 1)
- IFNB1 (interferon beta 1)
- IL2 (interleukin 2)
- SLC26A4 (solute carrier family 26 member 4)
- SLC5A5 (solute carrier family 5 member 5)
- TG (thyroglobulin)
- TNFRSF10B (TNF receptor superfamily member 10b)
- TPO (thyroid peroxidase)
